Set: ripk3
Organism: Homo sapiens
Source: Harmonizome dataset GeneRIF Biological Term Annotations
Set type: biological term
Association: gene-biological term associations from literature-supported statements describing functions of genes
Measurement: association by literature curation
receptor-interacting serine-threonine kinase 3. The product of this gene is a member of the receptor-interacting protein (RIP) family of serine/threonine protein kinases, and contains a C-terminal domain unique from other RIP family members. The encoded protein is predominantly localized to the cytoplasm, and can undergo nucleocytoplasmic shuttling dependent on novel nuclear localization and export signals. It is a component of the tumor necrosis factor (TNF) receptor-I signaling complex, and can induce apoptosis and weakly activate the NF-kappaB transcription factor. [provided by RefSeq, Jul 2008] (NCBI Entrez Gene Database, 11035)

Genes (4):
- CASP8 (caspase 8)
- RIPK3 (receptor interacting serine/threonine kinase 3)
- RNF216 (ring finger protein 216)
- SQSTM1 (sequestosome 1)
